Organism: Homo sapiens
Source: Enrichr library DisGeNET
Set type: genes associated with a disease
Resource: https://www.disgenet.org

Genes (22):
- GNAO1 (G protein subunit alpha o1)
- OPRM1 (opioid receptor mu 1)
- HTR2A (5-hydroxytryptamine receptor 2A)
- TOR1A (torsin family 1 member A)
- HTT (huntingtin)
- MAPK3 (mitogen-activated protein kinase 3)
- DEAF1 (DEAF1 transcription factor)
- PDYN (prodynorphin)
- ITPR1 (inositol 1,4,5-trisphosphate receptor type 1)
- PGAP3 (post-GPI attachment to proteins phospholipase 3)
- CP (ceruloplasmin)
- PNKD (PNKD metallo-beta-lactamase domain containing)
- GRIN1 (glutamate ionotropic receptor NMDA type subunit 1)
- CYB5R3 (cytochrome b5 reductase 3)
- DRD2 (dopamine receptor D2)
- VPS13A (vacuolar protein sorting 13 homolog A)
- PPARGC1A (PPARG coactivator 1 alpha)
- CYP4F3 (cytochrome P450 family 4 subfamily F member 3)
- PPP1R1B (protein phosphatase 1 regulatory inhibitor subunit 1B)
- DLD (dihydrolipoamide dehydrogenase)
- HTR1A (5-hydroxytryptamine receptor 1A)
- INPP4A (inositol polyphosphate-4-phosphatase type I A)

Set: Involuntary Movements
